# 17963910-Table2

Organism: Homo sapiens
Source: Harmonizome dataset GeneSigDB Published Gene Signatures
Set type: PubMedID
Association: gene-PubMedID associations by PubMedID of publication reporting gene signature
Measurement: association by data aggregation

Genes (15):
ARID5B C1S CCND2 CDC6 CDON CXCL12 DEGS1 LUM MT1F MT1H MT1X MXRA5 NF1 PLAGL1 SLC1A3

Study: PMID:17963910
Link: http://genesigdb.org/genesigdb/signaturedetail.jsp?signatureId=17963910-Table2
